microRNA set: ligand-gated sodium channel activity (GO:0015280)
Species: Mus musculus
Database: miEAA, GO Annotations indirect mature

microRNAs (3):
mmu-miR-5116, mmu-miR-15a-5p, mmu-miR-301b-3p
